Phenotype: Pubertal developmental failure in females
Species: Homo sapiens
Database: Human Phenotype Ontology gene annotations
Identifier: HP:0008647
Parent terms: is a Absence of pubertal development

Genes with this phenotype in their diseases (2):
- ZMPSTE24 (zinc metallopeptidase STE24): Hutchinson-Gilford progeria syndrome (ORPHA:740, very frequent)
- LMNA (lamin A/C): Hutchinson-Gilford progeria syndrome (ORPHA:740, very frequent)
